Gene list: PMC7884719-41598 2021 83348 MOESM3 ESM.xlsx-female port-FOS 1 FOS
Species: Homo sapiens
Database: Enrichr library Rummagene transcription factors
Study: PMC7884719
Set type: gene sets mined from supplementary tables of open-access papers
Resource: https://rummagene.com/

Genes (982):
AAGAB, AASDHPPT, ABCC8, ABLIM2, ABRA, ABTB1, ACOT11, ACOT4, ACOT7, ACP6, ACSL3, ACSM3, ACTB, ACVR1B, ADAM30, ADAM9, ADAMTS2, ADCY5, AEBP1, AGAP2, AGRN, AGTPBP1, AHCYL2, AKAP12, AKAP8L,
AKIRIN2, ALDOA, AMPH, ANKFY1, ANKIB1, ANKRD27, ANKRD9, ANO3, ANXA11, AOPEP, AP1G2, AP1S2, AP3B2, APEH, APLN, APLNR, APOC1, APOD, APOLD1, AR, ARC, ARF1, ARF4, ARG2, ARHGAP10,
ARHGDIA, ARHGEF4, ARL4D, ARL6IP5, ARMC1, ARNT2, ARRB1, ARRDC4, ASAP1, ASS1, ATF3, ATF6B, ATF7IP, ATM, ATN1, ATP1B2, ATP1B3, ATP5IF1, ATP6AP1, ATP6V0D1, B2M, B3GAT2, B3GNT5, BAG3, BAG6,
BAIAP3, BARD1, BAZ2B, BBS7, BCAS2, BCAT1, BCL6, BID, BIN1, BMAL1, BPHL, BTG2, BTNL9, BZW1, C1QB, C1QC, C3AR1, C8orf44-SGK3, CABLES1, CADPS, CADPS2, CALB1, CALCRL, CALD1, CALR,
CALY, CAMK1D, CAMK1G, CAPG, CAPN5, CAPSL, CAVIN1, CAVIN2, CBLN4, CBX5, CCDC152, CCDC30, CCDC77, CCDC82, CCN1, CCN2, CCP110, CD24, CD34, CD74, CD86, CDHR1, CDK18, CDK5RAP2, CDR2,
CDYL, CEP126, CERS1, CETN3, CFAP210, CFTR, CH25H, CHCHD2, CHCHD2P9, CHD2, CHGA, CHGB, CHMP2B, CHRDL1, CHRNA1, CHST15, CIC, CITED2, CKB, CLCA4, CLEC4A, CLIP3, CLTRN, CLU, CLVS2,
CMIP, CMTM4, CNGB1, CNPY3, CNR1, CNTNAP1, CNTNAP5, COA6, COL5A1, COL5A3, COL9A3, COMMD4, COX4I1, COX5A, COX6C, CPNE5, CPNE6, CPSF1, CREB5, CRH, CRYL1, CRYZ, CSF2RA, CSMD1, CST3,
CTH, CTSB, CTSC, CUX2, CXCL5, CXCL6, CYBB, CYP46A1, DAPP1, DAZAP2, DCLK2, DCP2, DCUN1D5, DDIT4L, DDN, DDOST, DDX18, DDX3X, DEDD2, DENND4B, DFFB, DGKB, DIP2B, DIPK2B, DLGAP1,
DLGAP2, DLX4, DNAJA4, DNAJB1, DNAJC7, DNHD1, DNM1, DOCK9, DPH3, DPH3P1, DPY19L1, DRD3, DSTYK, DTNA, DUSP1, DUSP5, DUSP6, DZIP1, EBP, EDC3, EDNRB, EEF1D, EFHB, EFHD2, EGR1,
EGR2, EGR3, EGR4, EIF1, EIF4A3, EIF4E3, ELAVL1, ELFN2, ELP5, EMC4, EMP1, ENDOD1, ENHO, ENO2, ENTPD1, EPB41L2, EPB41L4A, EPCAM, EPG5, EPHA7, EPHB6, EPS15, EPS15L1, ERC1, ERICH1,
ERICH3, ERRFI1, ETS2, ETV1, FAM107A, FAM171B, FAM20B, FAM219A, FASN, FAT2, FAXDC2, FBXL18, FBXO15, FBXO28, FBXO3, FBXO9, FERMT2, FGF12, FGF2, FGL2, FHL1, FKBP4, FKBP5, FKRP, FLYWCH1,
FMO5, FN1, FNDC4, FNDC9, FNIP2, FOSB, FOSL2, FOXN2, FOXO4, FOXP1, FPR2, FPR3, FSTL4, FTCD, FTSJ1, FUS, FZD9, GABBR1, GABRG2, GABRG3, GAD1, GADD45G, GADD45GIP1, GAK, GAL3ST4,
GALNT15, GALNT9, GBP1, GBP2, GBP3, GDE1, GDI1, GEM, GEMIN7, GEN1, GFAP, GFM2, GGA1, GGCX, GGNBP2, GGTA1, GIMAP4, GLA, GLIPR1, GLP2R, GLS, GLYR1, GNB5, GNG7, GP5,
GPATCH4, GPC1, GPD1, GPI, GPM6A, GPR17, GPR183, GPR26, GPR34, GPR88, GPX1, GPX3, GRAMD1B, GRIK2, GRINA, GSR, GSTM1, GSTM5, GTF2F1, GTF3C6, GUF1, H2BC5, HABP4, HAGH, HAVCR2,
HBB, HBD, HCLS1, HELB, HIP1, HLA-DMA, HLA-DRA, HLA-DRB1, HLA-DRB3, HLA-DRB4, HLA-DRB5, HM13, HNRNPA0, HNRNPA2B1, HNRNPA3, HNRNPD, HPRT1, HS6ST2, HSDL2, HSPB1, HTR2A, HTRA1, HYCC1, IFIT3, IFRD1,
IFT74, IGF2BP2, IL1RAPL1, INPP5A, ISCA2, ITGB2, ITIH4, JAG1, JUNB, KANSL3, KBTBD4, KCNB2, KCND3, KCNIP2, KCNIP3, KCNIP4, KCNJ5, KCNJ8, KCNK1, KCNQ3, KCTD2, KDM5A, KHDC4, KHDRBS1, KHDRBS3,
KIAA1328, KIDINS220, KIF1A, KIF21B, KIF5A, KIF5B, KLC2, KLF2, KLF4, KLF5, KLF6, KNDC1, KYAT3, LACC1, LAMA4, LBP, LCAT, LDOC1, LENG8, LHFPL6, LINGO2, LMNTD1, LMO2, LMOD1, LMTK3,
LNPK, LONRF2, LPGAT1, LRCH1, LRP12, LRP3, LRP8, LRPAP1, LRRC37A, LRRC37A2, LRRC37A3, LRRC37B, LRRC3B, LRRC41, LRRC8D, LRRTM2, LSG1, LYPLA1, LYPLAL1, LYZL6, MACO1, MAF, MAN1A1, MANEA, MAP10,
MAP2K5, MAP4, MAP6D1, MAPK8, MAPK8IP3, MAPRE3, MARCHF8, MAST1, MAT2A, MBOAT2, MDFIC, MDH1, MFAP1, MGST3, MICOS13, MICU3, MID1IP1, MIDEAS, MINDY1, MIS12, MKNK2, MLH1, MLLT10, MMD2, MME,
MMRN1, MOAP1, MON2, MRAP2, MRPL13, MRPL51, MRPL57, MRPS30, MS4A7, MSL1, MT1X, MT2A, MTMR6, MTRFR, MTSS2, MTURN, MTUS1, MYH11, MYL1, MYL4, MYO16, MYO1D, MYPOP, NAAA, NABP1,
NACAD, NADK2, NAP1L5, NCBP1, NCBP2, NCBP2L, NCDN, NCOR2, NDRG3, NDRG4, NDUFAF4, NDUFS3, NDUFS7, NEFM, NEGR1, NET1, NF2, NFIB, NFIL3, NGEF, NIM1K, NLN, NLRP2, NLRP7, NLRX1,
NMNAT2, NOL12, NPAS4, NPL, NPTX2, NPTXR, NQO1, NR1D1, NR1D2, NR4A1, NR4A2, NR4A3, NR5A2, NRP2, NRXN3, NSA2, NSD2, NSG1, NT5E, NTM, NTMT1, NUBP1, NUDCD3, NUDT16, NUMBL,
NUP210L, NUP98, NWD1, OAS1, OAZ1, ODAD2, OMG, OOSP2, OPN1SW, OPRK1, OSBPL3, OSBPL5, OTOGL, OTUB1, OTUD1, P2RX7, PAK3, PAMR1, PANK2, PANX2, PAPLN, PARP14, PARP4, PAX8, PCBP1,
PCBP2, PCDH11X, PCDH11Y, PCDH20, PCDH7, PCDH8, PCDH9, PCDHB3, PCSK1, PDE10A, PDE6B, PDGFRA, PDIA3, PDK2, PDLIM2, PDP2, PDXDC1, PDXDC2P, PDZRN3, PFKFB2, PFKFB3, PFKP, PGAP1, PGK1, PHF2,
PHLDB2, PHRF1, PI4KA, PIANP, PIAS1, PIEZO2, PIGW, PIK3CD, PIK3R2, PIP4K2A, PITPNA, PKP4, PLA2G5, PLBD2, PLCXD2, PLD2, PLD3, PLEKHM2, PLEKHM3, PLN, PLPBP, PLXNA2, PLXNB2, PM20D2, PNCK,
PNMA1, PNMA8A, PNPLA7, POGK, POLR2A, POLR2C, PPFIA2, PPFIA3, PPIG, PPIP5K1, PPM1L, PPP1R15A, PPP2R1B, PPP2R2C, PPP2R3A, PPP2R5A, PPP2R5E, PREPL, PREX2, PRKCZ, PRMT5, PRMT9, PRNP, PRPF6, PRPF8,
PSAP, PSD3, PSIP1, PSMB4, PSMB5, PSMB6, PSMC4, PSPC1, PTGS2, PTK2B, PTP4A1, PTPN12, PTPN2, PTPN4, PTPN5, PTPRN2, PTPRR, R3HDM2, RAB3A, RAB40A, RAB40AL, RAB40B, RABL3, RAD51B, RAP1GAP,
RAPGEF5, RASA3, RASGRF2, RBKS, RBM15B, RBM22, RBM3, RBM41, RBPJ, RBPMS, RDH11, RFX3, RGR, RGS1, RGS2, RGS4, RHBDD2, RHOBTB1, RHOJ, RIBC2, RILPL1, RIPOR1, RLBP1, RND3, RNF213,
RNF24, RO60, ROBO4, ROCK1, ROS1, RPF1, RPH3A, RPL3, RPL5, RPLP1, RPLP2, RPS20, RPS23, RPS27, RPS27A, RPS28, RPS6KA5, RRP36, RSBN1L, RSPRY1, RUFY3, RXFP1, RYR2, S100B, S100PBP,
SAMD9L, SAT1, SCAF1, SCARA3, SCG3, SCRG1, SDHC, SDS, SEC62, SECISBP2L, SELENON, SERPINB9, SERTAD3, SESN1, SEZ6, SEZ6L2, SFPQ, SFTPD, SGCB, SGK3, SGPP2, SH2D5, SH3BP5, SH3GL2, SH3GL3,
SHLD1, SHROOM1, SIK1, SIRAL2, SKA2, SKI, SLC12A8, SLC22A23, SLC25A27, SLC29A4, SLC2A14, SLC2A3, SLC30A4, SLC32A1, SLC33A1, SLC35D1, SLC35E3, SLC38A1, SLC39A10, SLC44A1, SLC6A16, SLC6A17, SLC6A19, SLFN5, SLITRK4,
SMAD9, SMARCD1, SMG7, SMIM29, SMIM30, SMIM7, SMN1, SMN2, SNAP25, SOCS3, SOCS5, SORBS1, SORBS2, SOWAHA, SOX2, SP100, SPAG9, SPOCK2, SPRED2, SPRY2, SPTBN4, SPTY2D1, SQSTM1, SRGN, SRRM2,
SRRT, SRSF10, SRSF2, SRSF3, SRSF7, SSR1, SST, ST8SIA4, STAMBPL1, STARD10, STARD7, STAT6, STK38, STK39, STOML2, STX16, STX1B, STXBP1, SULF1, SULT1C3, SULT1C4, SYCE3, SYDE1, SYN1, SYN2,
SYNGAP1, SYNGR1, SYNJ1, SYNPO2, SYNPR, SYT16, SYT9, TAFA2, TAGAP, TAGLN, TAMALIN, TAPBP, TARBP1, TARS3, TAS2R14, TAS2R19, TAS2R20, TAS2R30, TAS2R31, TAS2R33, TAS2R36, TAS2R43, TAS2R45, TAS2R46, TAS2R50,
TBC1D2B, TBC1D30, TBR1, TCEANC2, TCF25, TCFL5, TCP11L2, TDRKH, TEF, TESK2, TEX26, TEX30, TFCP2, TFEC, TFR2, THRSP, THSD7A, TIAM1, TIE1, TIGD5, TIMM23, TIMM23B, TIMM29, TJP2, TLCD5,
TLE4, TLR3, TM2D3, TM9SF3, TMEM145, TMEM158, TMEM171, TMEM232, TMEM50B, TMEM59L, TMEM87A, TMEM94, TNIP2, TNPO2, TOB1, TOMM34, TOR1AIP2, TP53TG5, TPD52, TPRG1L, TRA2A, TRA2B, TRAF5, TRIB1, TRIM31,
TRIM36, TRIM44, TRIP10, TRIP6, TRPC6, TSGA10, TSHR, TSPYL4, TTC6, TTLL7, TUBA1A, TUBA1B, TUBA1C, TUBB4B, TUBG2, TXNDC15, TYSND1, UACA, UAP1, UBE2E1, UBE2M, UBOX5, UBQLN2, UBQLN4, UBR3,
UBR4, UCKL1, UPF3A, UQCC1, USP11, USP2, USP4, USP49, USP6NL, UTS2, UTY, VAMP3, VASH1, VCPIP1, VHL, VPS13A, VPS53, VSTM2L, VWC2L, WARS1, WDR6, WIF1, WIPF3, WNK2, WTAP,
WWC2, YEATS4, YPEL1, YTHDC2, ZBTB12, ZBTB18, ZBTB37, ZC3H12B, ZC3H14, ZC3H15, ZC3HAV1L, ZCCHC7, ZDHHC22, ZER1, ZFAND5, ZFAT, ZFP36L1, ZKSCAN2, ZMIZ2, ZMYND11, ZNF107, ZNF2, ZNF208, ZNF24, ZNF362,
ZNF366, ZNF395, ZNF451, ZNF704, ZNF729, ZNF91, ZNF99
